stress induced arrest variant
Caenorhabditis elegans, WormBase phenotype annotations

Animals exhibit variations in cessation of development when exposed to stress stimuli that induce developmental arrest in control animals.

Identifier: WBPhenotype:0000140
Parent terms: is a organism stress response variant

Genes whose perturbation gives this phenotype (4):
- eat-3 (Dynamin-like GTPase OPA1, mitochondrial): (allele) WBPaper00041209
- fzo-1 (Transmembrane GTPase fzo-1): (allele) WBPaper00041209
- unc-51 (Serine/threonine-protein kinase unc-51): (allele) WBPaper00041209
- mdt-15 (Mediator of RNA polymerase II transcription subunit 15): (allele) WBPaper00065288
